Compound: WAY-278119
Species: Homo sapiens
Database: Probes & Drugs

Targets (4):
- L3MBTL1 (L3MBTL histone methyl-lysine binding protein 1): biochemical pActivity 4.6
- PTPN11 (protein tyrosine phosphatase non-receptor type 11): biochemical pActivity 4.95
- ALDH1A1 (aldehyde dehydrogenase 1 family member A1): biochemical pActivity 4.65
- NPSR1 (neuropeptide S receptor 1): biochemical pActivity 4.5
